Organism: Homo sapiens
Source: Probes & Drugs

Targets (5):
- ALDH1A1 (aldehyde dehydrogenase 1 family member A1): biochemical pActivity 5.05
- HPGD (15-hydroxyprostaglandin dehydrogenase): biochemical pActivity 4.85
- HTT (huntingtin): biochemical pActivity 4.9
- POLB (DNA polymerase beta): biochemical pActivity 5.15
- TGR: biochemical pActivity 5.05

Compound: PD233287
